# zaleplon

Organism: Homo sapiens
Source: DrugCentral

Targets (5):
- GABRB2 (gamma-aminobutyric acid type A receptor subunit beta2): positive allosteric modulator; mechanism of action; pEC50 6.53; ion channel
- GABRG2 (gamma-aminobutyric acid type A receptor subunit gamma2): positive allosteric modulator; mechanism of action; pEC50 5.789; ion channel
- GABRB3 (gamma-aminobutyric acid type A receptor subunit beta3): positive allosteric modulator; mechanism of action; pEC50 5.789; ion channel
- GABRA2 (gamma-aminobutyric acid type A receptor subunit alpha2): positive allosteric modulator; mechanism of action; pEC50 5.789; ion channel
- GABRA1 (gamma-aminobutyric acid type A receptor subunit alpha1): positive allosteric modulator; mechanism of action; pEC50 6.53; ion channel
